beta-carotene
Homo sapiens, DSigDB

Evidence: text mining of abstracts

Genes named with it (63):
- PNPLA3 (patatin like domain 3, 1-acylglycerol-3-phosphate O-acyltransferase): PMID 20580698, 21472260, 24548603, 24423335, 23042303, 23992556
- IL6 (interleukin 6): PMID 20580698, 20580698, 20003624, 20546071, 20334961, 20334961
- CSN2 (casein beta): PMID 20151850, 20232823, 20232823, 20232823, 22013744, 19717584
- BBS9 (Bardet-Biedl syndrome 9): PMID 22695695, 20229005, 20229508, 22226560, 23513720, 23291882
- LHX2 (LIM homeobox 2): PMID 24821450, 21651888, 21488646, 22245415, 22659401, 22586075
- HSD11B1 (hydroxysteroid 11-beta dehydrogenase 1): PMID 23515282, 23414907, 22486775, 20499417, 21498785, 20574027
- BCO1 (beta-carotene oxygenase 1): PMID 23065834, 24668807, 23134893, 20599666, 24583166, 20372966
- INS (insulin): PMID 22366138, 22572738, 25092987, 22139337, 22575037, 24807828
- SLC52A2 (solute carrier family 52 member 2): PMID 20696590, 20882331, 20640472, 22420775, 24236133, 19686701
- REXO1L1P (REXO1 like 1, pseudogene): PMID 20549230, 23551883, 21944956, 21647668, 21051454, 22761021
- CASP3 (caspase 3): PMID 22263789, 22934360, 23122140, 22032970, 21371530, 20482279
- RUNX2 (RUNX family transcription factor 2): PMID 20670614, 21243360, 23524669, 20396903, 22474409, 22474409
- SLC7A1 (solute carrier family 7 member 1): PMID 19653130, 21708460, 20681642, 21328879, 20583808, 21046995
- SERPINB2 (serpin family B member 2): PMID 24922902, 21786025, 24808980, 24808980, 21787455
- GJA1 (gap junction protein alpha 1): PMID 20229005, 20235579, 23917457, 20358182, 23667519, 23667519
- CFB (complement factor B): PMID 23670873, 23850823, 23670216, 24372827, 24009334, 24796299
- HSD17B6 (hydroxysteroid 17-beta dehydrogenase 6): PMID 21571951, 24737060, 23443911, 22066798, 21641332, 24780313
- ATP8A2 (ATPase phospholipid transporting 8A2): PMID 23302027, 22243738, 20348099, 22428124, 23314817, 21451127
- ABCA1 (ATP binding cassette subfamily A member 1): PMID 21763723, 21718801, 22868104, 22790567, 23268108, 23147682
- JUP (junction plakoglobin): PMID 22821435, 21322544, 21516457, 20381192, 20668408
- TAS2R62P (taste 2 receptor member 62, pseudogene): PMID 20178989, 21530301, 23695436, 22528776, 24333386, 23029671
- SLC25A20 (solute carrier family 25 member 20): PMID 22162194, 23896007, 21105679, 19686701, 19686701
- GP6 (glycoprotein VI platelet): PMID 24157262, 21763723, 23427331, 23427331, 21957063, 21462325
- MAPK3 (mitogen-activated protein kinase 3): PMID 23613227, 21128180, 19876598, 23431043, 23268108, 24310731
- BCO2 (beta-carotene oxygenase 2): PMID 24583166, 19968649, 22147584, 24106281, 20122251, 20122251
- RARA (retinoic acid receptor alpha): PMID 23053561, 22418437, 23748778, 23431043, 24310731
- HBB (hemoglobin subunit beta): PMID 23556274, 20099237, 23140023, 23050440, 21663325, 23783354
- F3 (coagulation factor III, tissue factor): PMID 20412370, 23001240, 20204262, 19705207, 23758715
- SERPINA1 (serpin family A member 1): PMID 21957063, 21322544, 22565211, 21152927, 22286029
- IGFBP1 (insulin like growth factor binding protein 1): PMID 22366138, 21511405, 20517306, 23378045, 24531775, 20843485
- MMP9 (matrix metallopeptidase 9): PMID 21297913, 22486775, 23431043, 24310731, 24310731, 24891766
- ROS1 (ROS proto-oncogene 1, receptor tyrosine kinase): PMID 21421396, 20024459, 22771436, 22752899, 20815770, 23086269
- DEFA1 (defensin alpha 1): PMID 23200003, 23948801, 21115796, 21489107, 20731353, 23400702
- CBL (Cbl proto-oncogene): PMID 24206693, 23117547, 23418723, 20702748, 24036327, 21620794
- LCN1 (lipocalin 1): PMID 24450179, 23261727, 23091348, 20072930, 22816269, 20681303
- LEP (leptin): PMID 21472260, 20534324, 24423335, 23042303, 22226662, 24034573
- PLXNA3 (plexin A3): PMID 21766559, 22319883, 22928365, 23710209, 23152201, 23674344
- RHO (rhodopsin): PMID 20082082, 24114020, 23065834, 22519635, 23914132, 24668807
- PPARG (peroxisome proliferator activated receptor gamma): PMID 19946801, 20154154, 21620794, 20573961, 24479616
- DDR2 (discoidin domain receptor tyrosine kinase 2): PMID 22762349, 21433011, 23613227, 24035954, 19686701
- APEX1 (apurinic/apyrimidinic endodeoxyribonuclease 1): PMID 20713433, 24912213, 23791109, 21246815, 19914697, 24239614
- DECR1 (2,4-dienoyl-CoA reductase 1): PMID 23412054, 23302027, 22302003, 20460582, 23086269, 21793844
- BCL2 (BCL2 apoptosis regulator): PMID 21371530, 21958026, 23857515, 19157829, 24377653
- ALB (albumin): PMID 25019074, 23113895, 20629858, 20299364, 22119336, 20887309
- OPTN (optineurin): PMID 20053988, 21747749, 22287739, 24024768, 21908944, 21908944
- CYCS (cytochrome c, somatic): PMID 22228440, 22032970, 20348099, 22764054, 21569430
- HSD17B4 (hydroxysteroid 17-beta dehydrogenase 4): PMID 22990651, 23180681, 23180681, 22232734, 25036524, 24214881
- HMOX1 (heme oxygenase 1): PMID 20713433, 22799612, 20603177, 20603177, 23906616, 23906616
- HEBP1 (heme binding protein 1): PMID 24697694, 21878663, 21620794, 22224553, 20603177
- TNFAIP1 (TNF alpha induced protein 1): PMID 24144136, 21729481, 24462267, 24465617, 21334017, 20200261
- CD4 (CD4 molecule): PMID 24465617, 22241465, 22811378, 24307458, 22353002
- SOD1 (superoxide dismutase 1): PMID 22153253, 24801335, 23993264, 24548603, 22203864, 22443060
- CDT1 (chromatin licensing and DNA replication factor 1): PMID 22287739, 22770743, 22770743, 20645919, 20645919, 20645919
- GCK (glucokinase): PMID 22079732, 23760030, 20358422, 23567264, 21800039, 21800039
- MTOR (mechanistic target of rapamycin kinase): PMID 22428129, 24741168, 22412808, 23601399, 23608337, 24996309
- TYR (tyrosinase): PMID 20540610, 20055756, 23473626, 21762468, 21520715, 22409631
- MPO (myeloperoxidase): PMID 20681642, 22427832, 24080425, 23961129, 23548435, 20453905
- FLVCR1 (FLVCR choline and heme transporter 1): PMID 22665993, 23712445, 23052563, 22850611, 24689282
- TNF (tumor necrosis factor): PMID 20003624, 20455559, 21139128, 20070836, 20070836, 22615589
- FES (FES proto-oncogene, tyrosine kinase): PMID 21974688, 22798040, 24112620, 24941033, 24941033, 22711132
- GPX1 (glutathione peroxidase 1): PMID 21328879, 23017573, 20053314, 20517894, 21944956, 21328876
- POLD4 (DNA polymerase delta 4, accessory subunit): PMID 22475394, 23268108, 24668641, 23442671, 19157829
- CYGB (cytoglobin): PMID 23773129, 19939422, 21966544, 22241465, 23803886, 20666718
